histone-lysine N-methyltransferase activity (GO:0018024)
Caenorhabditis elegans, WormEnrichr library GO Molecular Function AutoRIF Predicted zscore

Set type: genes predicted for the term from their co-expression with genes already linked to it

Genes (200):
cdh-4 Y82E9BR.1 cht-1 C01G6.3 F46H5.4 cnt-2 dpy-26 T09B4.5 sam-4 mdf-2 elof-1 pcn-1 ztf-11 pcmd-1 C09E7.4 dpff-1 ZK484.3 pix-1 dpy-27 F28H6.4 gfl-1 cam-1 cdt-1 C05D9.7 lsy-12
mrg-1 swsn-7 hcp-6 tba-1 ubc-3 Y42H9AR.4 ari-1.2 let-526 citk-1 cdl-1 coh-1 lido-9 tag-294 top-2 EEED8.15 swsn-9 pap-1 pen-2 sex-1 F12F6.1 C35E7.5 C39B5.2 ceh-86 lin-65 atz-1
zen-4 hrpr-1 pola-1 cya-1 rnp-6 cyk-4 die-1 unc-37 bath-9 inx-2 M02D8.3 atg-16.1 icp-1 cyb-1 F44F1.6 rtfo-1 Y82E9BR.17 kle-2 swsn-1 sms-2 C06E1.1 top-1 cbp-1 sax-3 asd-1
tres-1 sys-1 mcd-1 unc-84 F33E2.5 xnp-1 nrde-3 F31A3.5 cdc-25.2 C02B10.4 sftb-1 lin-53 ham-3 F48F7.6 rsp-6 C17E4.20 set-1 bra-1 mis-12 AH9.3 F54D5.5 F16B12.6 mcm-7 pig-1 K04G7.1
pabp-2 tam-1 lsd-1 baz-2 sop-2 chd-3 hst-6 fbxc-51 tost-1 capg-1 rsp-4 jhdm-1 fzy-1 C52B9.8 dpy-22 rsp-2 lin-15B epg-7 edc-4 swsn-2.2 lsy-2 spdl-1 snfc-5 inx-3 cec-5
aly-3 ebax-1 ani-1 brc-1 dnj-23 htz-1 xpo-1 let-418 pbrm-1 lin-37 emb-5 F33H2.3 adr-1 hmg-1.2 prp-8 attf-2 hrpf-2 bet-2 ZK1053.4 ccep-97 rif-1.1 alg-2 hda-3 his-72 hlh-2
swsn-6 flh-3 eya-1 gei-4 W05H9.2 sdc-1 mig-14 chdp-1 T24B8.3 jmjd-2 amx-1 spat-3 rad-54.L2 cdc-5L swsn-4 T05H10.4 efl-1 cdk-4 F52D10.2 chd-7 pkn-1 pqe-1 C07D10.5 skr-21 panl-3
mab-20 isw-1 hel-1 T05H4.11 T23C6.4 nrd-1 set-10 swan-1 kbp-2 epc-1 ZK154.5 C04A11.2 cec-8 ced-9 grp-1 R09F10.3 hrpa-1 E02D9.1 cec-4 dsh-2 T26C12.3 epg-2 spr-3 lin-35 nono-1
